Organism: Homo sapiens
Source: Harmonizome dataset DISEASES Experimental Gene-Disease Association Evidence Scores
Set type: disease
Association: gene-disease associations by integrating evidence from experimental studies
Measurement: genetic association by data aggregation from genome-wide association and other genetic association studies

Genes (11):
HLA-C, HLA-A, HLA-DQA1, HLA-J, TNFRSF19, MECOM, IER3, ITGA9, BLACE, WLS, HS3ST4

Gene list: nasopharynx carcinoma
A pharynx cancer that is located_in the nasopharynx, the uppermost region of the pharynx or throat, where the nasal passages and auditory tubes join the remainder of the upper respiratory tract. (Human Disease Ontology, DOID_9261)
